# positive regulation of termination of RNA polymerase II transcription, poly(A)-coupled

Organism: Homo sapiens
Source: Gene Ontology annotations
Aspect: biological process
Evidence codes: IBA biological aspect of ancestor; IDA direct assay; IMP mutant phenotype

Any process that activates or increases the frequency, rate or extent of termination of RNA polymerase II transcription, poly(A)-coupled.

Genes annotated directly (4):
- PPP1CA (protein phosphatase 1 catalytic subunit alpha): involved in, IDA PMID:31677974
- PPP1R10 (protein phosphatase 1 regulatory subunit 10): involved in, IDA PMID:31677974; IBA
- PRR3 (proline rich 3): involved in, IBA
- SETX (senataxin): involved in, IMP PMID:21700224

Identifier: GO:2000806
Parent terms: is a positive regulation of termination of RNA polymerase II transcription; is a regulation of termination of RNA polymerase II transcription, poly(A)-coupled
Regulates: positively regulates termination of RNA polymerase II transcription, poly(A)-coupled
